Pseudantechinus bilarni: curated Gene Ontology annotations
Source: UniProt-GOA
Evidence codes: ISS sequence or structural similarity

mitochondrial inner membrane (cellular component, GO:0005743)
- MT-CYB (Cytochrome b): located in, ISS
